# nerve (part 1 of 2)

Organism: Homo sapiens
Source: Harmonizome dataset TISSUES Text-mining Tissue Protein Expression Evidence Scores
Set type: tissue
Association: protein-tissue associations from automated text-mining of biomedical literature
Measurement: association by text-mining

Any of the filamentous bands of nervous tissue that connect parts of the nervous system with the other organs, conduct nervous impulses, and are made up of axons and dendrites together with protective and supportive structures. (BRENDA Tissue and Enzyme Source Ontology, BTO_0000925)

Genes (5048):
TAC1 TH NGF BDNF NPS NPY CALCA CHAT FOS PVALB ACHE CALB1 TRPV1 GDNF SST CALB2 NTF3 VIP GAD2 RBFOX3 SYP GFAP CASP3 GAL CCK
MAP2 HCRT DBH MAPT CRH GNRH1 NES NGFR GRIA1 ENO2 PDYN POMC SMN2 CNTF NTS CDK5 BCHE GRIN2B CHRNA4 INS DCX SOD2 TACR1 CREB1 GAD1
GAP43 MARCHF7 TRPA1 HTR1A SMN1 GRM1 CNR1 OPRM1 NTF4 SYN1 RELN AKT1 KNG1 SLC17A6 GABBR1 SLC18A3 HTT CALM2 CALM3 CALM1 JUN FGF2 GRIN2A PMP22 GRM5
NOTCH1 PRNP APP LEP SLC17A7 SCN8A MAG BAX PENK CA4 DECR1 SHH DNAH8 GRIA4 TRH P2RX3 MPZ ADCYAP1 HTR3A ASCL1 PNMT GRP PSEN1 SLC1A2 ADCY2
DRD2 SEMA3A MBP NEFH AGRP TPH1 DDC BCS1L MAP1B GPHN IGF1 AVP TRPM8 SLC18A2 GAST NDUFB11 GHRL TARDBP SCN3A PPY MGAM MAP4 DNTT GRIA2 NRTN
MAOB IL1B NRG1 SCN10A NCAM1 NEFM SYT1 CAMK2G GJD2 HSPA4 P2RX2 TNF CST7 GRIK1 NF2 AKR1B1 LRRK2 PNOC MECP2 NTN1 SLC6A4 SDF4 GCG AIF1 ESR1
ISL1 SLC32A1 HCN1 GRM2 GLB1 SLC1A3 REN APOE GDF5 PAX6 NPR1 SLC6A1 GUCY2C KCNC1 NEUROD1 KCNA1 GSK3B PYY MUSK OLIG2 BACE1 SRC NGB GLUL ASIC1
PORCN RTN4 NSF PITX3 MAPK8 FGF1 CNTN2 RTN4R MNX1 POU4F1 FN1 KCNQ2 TRPC7 LGALS4 CA1 EIF2AK3 ELAVL3 TP53 ALB ATF3 MTOR NOS3 HCN2 DNM2 TUBA1A
TACR2 SLC17A8 CDH2 LEPR NEUROG2 CARTPT FUS MAOA PTGS2 RHO ATXN3 IL6 ADORA1 BCL2L1 GHRH NR3C1 MME IGKV1-17 NEUROG1 SLC6A2 ATXN1 PRKN KCNA2 ANK1 RET
MC4R BSN CAT REST RAC1 RAC3 NPPA EIF4G2 STAT3 KISS1R B3GAT1 PRL NAIP GRM4 AR ARTN RPA3 CCKAR TAP1 CDC42 GRIN2C RAB3A ALS2 DLG4 NF1
EDA PICK1 TRPV4 NRCAM CHGA PTN KCNMA1 RICTOR PPP1R1B ANK3 SOD1 CRHR1 FMR1 ACE HMOX1 L1CAM P2RX7 SNAP23 STMN2 S100B NLGN1 AMPH GJB1 EPHB3 FYN
PARP1 VAPA GRM7 NEFL HOMER1 NFASC DCTN1 PTPRZ1 INA TACR3 EPHA4 CACNA1B DSCAM HDC PHOX2A CASP9 PAFAH1B1 TNC SOX2 OPRL1 TNR CNTNAP1 AIFM1 ESR2 KISS1
DBN1 ERBB4 FAAH MAPK3 CA13 GYPE CORT LMX1B VSX2 ASIC2 PHF1 TRPV2 NOS1 THY1 TSPO GLS ITPR1 TGFB1 SCG2 OXT RCVRN FOSB P2RX1 SOX10 GPX1
TBR1 P2RX4 DES SLC1A6 GRIA3 PNPLA6 KCNK9 GLS2 CGA C9orf72 DPYSL2 NRP1 GJA1 GALC PSENEN PLA2G1B TIMELESS SNCA KCNA4 NRGN MLN LMX1A EN1 GRIN2D GPX4
STX1A PTEN PTPA DMD HCRTR1 CACNA1A FGFR1 ASIC3 MYO5A GAN DAG1 SYT2 UCN CLN3 FGF8 VAMP2 GPX5 PCNA YWHAQ CAST EGR1 BCL2L11 NCAN CCKBR KCNQ3
RYR1 OMG APBB1 FEV KARS1 HDAC9 ARC ALPP NUMB AQP4 RAPSN ADA ROBO2 UNC13A KCNN3 SIRT1 TTR GRIN1 CNTFR GHSR SLC8A1 SLC1A1 VGF CNP NR4A2
SPAST SCN9A ABAT SCN1A OTX2 HCN4 GDAP1 PTCH1 POU4F2 TRPV3 OPN4 ALPL BCL2 MTMR2 COMT ALPG CASP8 NRXN1 GALR2 SEMA3F CARD17P PLAT CAMK2B STXBP1 HMOX2
LHX3 MFN2 ACTG1 SNCB ATOH1 ATXN2 PPP1R12A BECN1 CHGB FSCN1 MARCKS NPC1 PTPN11 GALR1 VLDLR CRLF1 ACTB ADORA2A PANX1 PSPN CASK HRH3 TPH2 TF PON1
HRH1 GCH1 CBS ACP3 CXCL12 DLX1 NRP2 CBLN1 SNCAIP INSR DLG1 NTRK1 EHMT1 ST8SIA2 NKX2-2 GRM6 KIF1A NFKBIZ LHB DISC1 CAMK4 GRID2 ELAVL2 LAMB2 SOX1
DLG3 GRIP1 TRPM1 UNC13B CD44 F2RL1 NEUROD2 CAMK2A PARK7 TRNAU1AP KCNJ11 CNOT2 KCNC2 NDN MRAP SCN2A NLGN2 ITPR3 PSEN2 MMP9 SNAP91 PINK1 H3-3B H3-3A H3-7
CSPG5 ICAM5 DNAJC5 DPYSL3 DLL1 EDN1 DCC GNAT3 ELAVL4 MYEF2 VEGFA PPP1R9B PTPRD SACS NT5E SERPINE2 GRB2 CTSB PDE5A FOXP2 DNM1L CA2 SNAP25 FTH1 FTL
TJP1 SORT1 TECTA NPFF HES5 GAPDH FBXO17 LINGO1 IFT122 NOL3 SYN3 MDK EGR2 PPT1 LDLR CACNA1H LRP8 SHANK3 SLC17A5 MEA1 RBM10 SH3GL2 SARS1 KCNJ12 NR3C2
MAPK14 CTSD BMP4 PTPN12 GALP EFNA5 KCNC4 HTR2C LHX6 NTRK2 FOXG1 GLI1 SLC2A1 EMX1 SCN4A FABP7 GRN KCNJ10 PRX FIG4 SLC16A7 CD4 HEXA ATXN7 HSPA8
CX3CR1 IARS1 NOG CSN3 SV2A IAPP AGER TSC2 CD68 FAT1 OXTR CCL2 CAMP TNFRSF1A HIF1A POU3F2 EPHB2 FXN CCND1 TRPC1 SIM1 TMTC1 PPARG FEZF2 ATP2B2
TRPC5 PTF1A UBB HPCA TYRO3 TRPC3 LSAMP SYN2 GPR162 UBE3A DAD1 APLP2 JAK2 ROBO3 NFE2L2 WNT1 EPOR STAU1 NCS1 ELANE DNM1 APLP1 PLXNA4 EDN3 MRGPRD
CD34 CRX SCGN ROBO1 EDNRB RLN3 ERBB3 APAF1 EIF2S1 VCP TXN DPYSL5 UTRN ABCC8 KCNJ3 CLOCK COA8 DDX20 ATM PAX2 EDNRA PTPN3 PRLH KCNA6 UBC
DBX1 XIAP CSN1S1 FGFR2 SYNJ1 SUCLG2 CLN6 MOG RPIA PAX3 KCNK4 PTGDS SEPTIN5 CREBBP ANXA5 CRYAB MT3 NEO1 ADAM10 DRD1 ARSA DPP6 LGI1 VIM KIF5A
LYPLA1 NMNAT1 GFRA1 KLF10 RPS27A SNCG PLEK PTH RGS7 CUX2 VIPR1 TRPC4 NKX2-1 RNASEH2A MYBPC1 DNAJB1 LMNB1 SIRT2 KCNJ2 CA3 SRR CDK5R1 KCNQ5 CAV1 DDIT3
PSAP GLUD2 UCP2 SHANK1 CHMP2B ADM PCDH11X NAV1 PACSIN1 BCAN PLXNA1 OPRK1 HSP90AA1 DYNC1H1 CCNA2 TFRC RARS1 TRPM5 MC3R P2RY2 SLC8A2 GSX2 KCNK18 FOXD3 PER2
PCDH11Y EZR SPTBN4 SP6 MYT1L ATOH7 MECOM IGHMBP2 ADRA2A KIF21A NDEL1 COX5A IGLL5 CTF1 SYNPR ATL1 NEUROD4 SHANK2 GSTA4 HMGB1 UBE2K SMO PLP1 WNT3A CNGA2
ITGA2 ANOS1 MFN1 RGS7BP GSTA2 CX3CL1 VAMP1 PLG GJB6 SRPX2 DTNA CAMKK2 CRHR2 KCNK2 ADNP SBF2 HAP1 SAR1A CTSS MAP3K12 SNAPIN PROX1 BSCL2 GSTA3 KCNJ9
GRIK4 GLP1R PROK2 NTSR1 TNFRSF1B DSE CTNND2 RAP2B TPM1 PTH2 GSTA1 CABP1 FASLG NLGN3 SPG7 TLX3 ARF3 RIMS1 HSF1 CDNF CAV2 LIFR SATB2 CLN8 NRN1
NYX ALLC RAB1B CLN5 CRMP1 CACNA1G GEMIN5 EGFR GNAQ MYOD1 GPER1 CPEB1 BMP2 PRIMA1 HAND2 PDE10A ODC1 CALR PPFIA3 HRH2 HCN3 TPP1 SLC12A5 GRM8 RHOT1
CELSR3 EN2 PDE4A FKBP1A NECTIN1 RPS6KB1 UNC5C KIF17 ADRB1 TAMALIN GNA11 LAMA2 GNA15 CDK4 DLX5 OLIG1 PPFIA1 NT5C1A CEND1 CASP6 ADRB2 CTSC ITGAM SV2B DYRK1A
SQSTM1 SCN11A CPE EFNB3 ELP1 GEMIN6 KCNB2 JMJD6 EFNB1 FUT4 PLXNA3 PTK7 MAP1A KCNJ4 MMP2 ZHX2 TGFB2 EPO DICER1 MAPK9 CNTN6 NEDD4 DST GABARAP GJB2
CHRM2 NCSTN NEUROD6 CXCR4 SLC24A1 SETX MANF BMP7 SYT4 CAPN15 HSPB8 SKAP2 NPAS4 TLR4 ADRA2C ATF4 OTX1 RPH3A CYP46A1 CADM1 RCOR1 NANOG TRIM37 CRYGD SYT3
HSPB1 ERVW-1 ELAVL1 SOCS3 BAG1 SLC1A7 SLC30A3 NMT1 ENTPD2 PHGDH NFKBIA VSX1 FLNA CANX SOX11 HBA2 EBF1 KCNK10 NOS2 UTS2 APOD HRAS ATG7 ADCY8 DRD3
STON2 SP8 MC1R GSN TAT KIDINS220 PFN2 NMB ANK2 KCNQ4 ERBB2 PAM CA14 PNMA2 MEF2D BCL11B LIMK1 LGALS1 MCHR1 FOXN4 NRL HOXB1 HTRA1 MAP3K13 HDAC1
HTRA2 ICAM1 NPY2R SCN1B ATP13A2 MGLL IL1A RDX TRPC6 KIF3A CASP2 NALCN EFNA2 MAP3K11 CNGA3 CCR2 SDC3 EPHA5 HLA-B ARRB1 GUK1 PROS1 AVPR2 EMX2 MPO
HK1 FKBP4 PPIF GNB5 RGS4 GSR DOK7 MSN KIF5B GJC1 HNRNPA1 SHC3 PFN1 EFNB2 CFD ENO1 ARPP21 NUCB2 PTS SSTR2 SLC11A2 HDAC2 GCDH NPC2 SCG5
SEMA3C KIF5C NSG1 PSMC6 PTPRF DBI FRS2 PYGL POU4F3 SDHD PER1 RAB8A HTR1F RAMP1 DENR PTGER4 DNAH9 GRIN3A SDC2 UBE4B PROM1 CPLX1 TOR1A ARF6 UBQLN2
DTNBP1 ARHGEF28 PTGS1 HBA1 OPA1 DNAH14 DNAH12 LRRTM2 PYGB STAU2 SRF SYT7 HDAC6 RORA STRAP CREM EPHA7 TRPM7 EPM2A PYGM NPTX1 OPTN NMU RXFP3 EGR3
BANF1 IGF1R CXCL10 GEMIN7 EEF2 VCAN LHX1 XBP1 ARHGEF9 IDE NTM HOMER2 NELL2 SLC16A2 AGAP2 GEMIN4 LRPAP1 ASTN1 KIRREL2 SLC1A5 MBTPS1 MMUT NPTX2 CDH4 SLC5A7
SORL1 SMPD2 LBX1 GLI3 ERC1 OCLN MYOG POLG EPHA3 MYO7A CHRM3 BBS2 OLIG3 UCN2 NINJ1 B4GALNT1 PRSS12 HSD11B2 UBE2S TNFRSF19 EPHB1 RBFOX1 GNRH2 CST3 FOXA2
UNC5B RBPJ TAC3 LHX2 SRRM1 CTBP2 KIF1B TFAM ATG5 GARS1 PLCB4 PDSS1 CAPNS1 PGR HSPA1A TARP CNGA4 CD59 RGS11 STRN SOX3 LOX KCNJ5 COIL FURIN
MARK2 STAT1 SNN FGF14 GALR3 ARHGEF12 TGFB3 REXO2 RPS6KA5 PDGFB SEMA3E IRF6 F2 AGTR1 RB1 ACAN ADRA1D DAO E2F1 DNMT1 SEMG1 RCAN1 KLF4 SEMA6A RIPK4
GOT2 GIT1 EFNA3 PRND TNS1 PPP4C DNAH5 PCP2 GPR179 PVR CHRNE KCNAB1 RGS9BP PTBP1 CNTNAP2 MAP3K5 CP GLG1 FOLH1 GFRA2 ZIC1 UCP1 TWNK CD200 CDK2
RAC2 PCLO LAP3 BHLHE22 SERPINB1 FXR2 SPTBN2 ATP11A FKTN NLE1 ACO2 EPS15 GCLC NKX6-2 SIX3 LHX5 AGT LDB1 UNC5A GUCY2D MLNR F2R FZD1 EBF2 GBA1
GYPC ANO2 NFATC4 CALCRL HPCAL1 PC GNRHR GIP IL10 MYLK EPB41L2 FOXO1 NTRK3 CUX1 PQBP1 CPN1 BAG2 CCR5 GCK PLXND1 CPEB3 EGR4 PTH2R TRPM4 CS
CABIN1 HEYL PKN1 WNT5A HRK HCRTR2 SPTAN1 CLU GPR37 PLXNB1 ASPA SYBU NHLRC1 CAV3 NSMF CLSTN1 IL1R1 ISL2 RND2 MEF2C AANAT NRF1 IGF2 POU3F3 SV2C
VDAC1 KCNJ8 ATP4A ACKR1 SMUG1 CDH8 MRGPRX1 MB RYR3 ATP12A AP2M1 CHRM4 GATA2 ARRB2 MCM8 EPB41 CNGB1 STOM FXYD1 SLC25A27 PANX2 SH3TC2 RHEB SLC6A3 REEP1
TUBG1 CLEC10A NMUR2 CPLX2 EPB41L1 ERN1 CHRM1 OXR1 HSPA9 CLDN1 MAP6 CHD7 DRD4 CLDN5 SMPD1 CLEC3A CCL3 CASP7 NPPC NAV2 CLEC2B HTR5A SOCS2 DIABLO FST
SARM1 GRIK2 CDH7 SIRT3 FGF20 NFIX MMD GBX2 FOXP1 CLIP1 CDH19 GLUD1 HSPA5 TRAK2 SYNPO MSTO1 APH1A SIRT5 MAGI2 RTN4RL2 COLQ CADM3 PFN4 LHX8 HNRNPC
IL1RN TSC1 CD79A HNRNPDL CC2D1A APBA2 BARHL1 HNMT ATP2B1 SPAG9 NOVA1 SULT2A1 COL6A1 TES LAMP1 MAP2K4 PLCG1 SCRT1 RUNX1 STX1B RGS2 UCN3 PISD PARD6A GLDN
SSTR1 GUSB ITPKA GRK2 AHSG RPS6 TYR POU3F4 CA12 OR13H1 AP1M2 ST8SIA4 LMTK1 PXN LRCH4 STX3 VPS54 FGF5 SAG UNC13C ADCY1 PTGIR CTNNA2 PROKR2 KCNQ1
LTF TRPM3 MSX1 KCNA5 ADO GABRA4 OTP ADAM17 CLDN7 ATIC LPAR2 OTOF ATF6 NIPA1 PTK2B HNRNPA2B1 UNC80 SLC12A1 CDKN1B ENDOG PITX1 MEF2A ARX NEXN VAMP3
AKAP1 EIF4E FEZ1 ALOX5 LMNA CPSF4 KLF7 MLLT1 PKD2L1 LRP5 CTTN RTN4RL1 FLOT1 CDKN1A NFIC NFAT5 KATNA1 PAK1 EEF1A1 PLA2G4A PRKG1 BMP6 STX4 IFNB1 CDKN1C
METTL13 SLC25A12 CBLN2 GOT1 RASGRF1 ATP7A KCNJ16 CDK1 AGPS KCNJ14 SLC38A1 KEAP1 SPON1 GRIN3B ID2 PREP SIRT6 SEMA4D GAL3ST1 SIK1 BNIP3 G6PD FMN1 PCLAF ADK
IL1RAPL1 HBEGF ZDHHC17 PGRMC1 ATCAY SIRT4 CTSA CHRFAM7A KIF2A VSNL1 TIAM1 P2RY6 MET HTR4 GEMIN8 JUND PPP1CA PAX7 ENTPD5 CSTB ADCY3 NPEPPS TGOLN2 MLX STK38
SIRT7 DDIT4 NAGLU NPW NAPA OGT CASR NEDD4L PPP2CA VIPR2 ANO1 ALDH5A1 RYR2 CPT1C CHRNA1 MYRF TXNL4B RYK MCF2 SGPL1 ATP2B3 KAT5 VWF CCND2 VASP
CDKL5 OGG1 RELA DNAJC6 NCOA1 RPA4 HOXA2 RGS6 CYGB PTBP2 VANGL2 APEH ANXA7 MGP CTNS ARNT2 HPRT1 BIN1 REM2 IVD SLC12A7 ROCK1 ULK1 PTGES BICD2
PRKAR2B MAPK10 SLC12A6 GLRA2 GRPR SOX14 SUMO3 MDGA1 BAIAP2 TLR2 HDAC4 PSD LARS1 COL25A1 ZFYVE27 CNTN1 CAPN2 NDFIP1 KDR DPYSL4 SGK1 LRRC7 ANXA2 NDRG1 GSX1
ST13 BBS4 STIM1 WDFY2 RAPH1 CACNA1F NOTCH3 PABPC1 UBQLN1 GLRA3 EEA1 DVL1 GABRD MMP3 ROCK2 APBB2 DCLK1 TLE1 TAAR1 KCNAB2 CDKN2A STX8 IRS1 NOTCH4 XPO1
JAG2 AFDN ACTL6A LYZ STK11 LATS1 SNPH PDGFRA SIRPA PI3 IGF2BP1 FGFR3 NMNAT2 CRP HES3 SRGAP3 NUMBL DYNLL1 SYNM APTX RASA1 KCNC3 OGDH PPEF1 DHCR24
NPAT RNF19A PLK2 P2RY1 CGB7 NPTXR PLAU GPR55 LXN SEMA4F KLHL1 CGB5 SPTB GMFB APOLD1 MPIG6B EMG1 RFX1 CTBS SUMO2 NR2E3 IRS2 RPS6KA3 ATF2 EEF2K
HTR1B ACTN2 HOXA1 MAPK1 AGTPBP1 KLK1 PPP1CB IL2 PIK3C2A C1QB KIFAP3 SEMA7A PLAAT5 KLK8 KCNT2 RIMS2 FGF9 PTPRB PPA2 VCL BOC RLBP1 CHRNA7 SCN2B EXT1
CXCL1 ATP1A3 MYF5 CNIH2 CGB3 RGS8 CGB8 LHX4 RND1 HMGCR PGF WNT7A HGFAC DEAF1 ITSN1 PRKD1 SHC1 PPP3CA PPP3CC PEBP1 NOVA2 H2AX CRY1 MED12 XRCC6
ABCA1 DKK1 AGO2 KCNK13 SLC25A16 MTM1 FLT1 STC1 ABCE1 HEXB SEMA6C FOSL1 ANG PRDX2 BDKRB2 SEBOX PPARA ADRA1A ADRA1B GPM6A SIX1 AMY2A SALL4 RD3 TGS1
NPBWR1 FLRT3 RTN1 LGALS3 NCALD HOXB2 SPTA1 XPNPEP1 ASS1 RS1 TCEA1 PKM STRN4 ADAP1 EEF1A1P6 RACK1 GLP2R NXN PLA2G6 HAPLN4 DLX6 TFAP2A CBLN3 UBA52 GLI2
MAPK8IP3 SRY PIN1 SP1 PAF1 LAMP2 PCSK2 NCK1 CDH6 REL GDA MIF NDE1 NETO1 CRTC1 RAB3C TTL KCNK3 PFKM DPP4 NR5A1 EIF4EBP1 PER3 NHLH2 ADRA2B
JAG1 RAP1GAP ETV4 IFNA1 TPSG1 C5AR1 GAS7 ECEL1 CSPG4 SMAD2 MYCBP2 DNMT3B VPS35 LBR PDXK LSR KDM1A DGCR8 SOX9 UGCG PRDX5 NPB NMS PRKCI NLRP12
DPP10 SYVN1 FGD4 TMEM11 STMN3 RPS6KA1 MBD1 MAP2K1 CUL3 B4GALNT2 PTMS SLC10A4 BMPR2 GPC1 TNS3 MAP1LC3B NAPEPLD PRKCG DNER PLEKHG4 CDH23 NRXN3 FBLL1 TUB ELL
TLR3 PLCB1 AFG3L2 SLC2A2 SLC38A5 POLDIP3 GDPD5 FZD3 GNPTAB DGKZ RIPK1 CXCR2 TULP1 H4C3 H4C2 H4C1 H4C6 H4C5 H4C4 H4C12 H4C11 H4C9 H4C8 APPL1 H4C15
H4C14 PCSK1N RAB3B H4C13 HNF4A RGMA H4C16 MYO6 CCL5 SULT2B1 MYCN SEPTIN7 ATP6AP1 ENO3 AP2B1 BBC3 PRMT8 SRSF2 TAS1R2 BTNL2 APLNR PPP1CC SDHB CHL1 NBEA
NPFFR1 CLDN11 MYOC HYOU1 LPP NGEF B2M TTBK1 ABCA2 NAA50 EPN1 CHN1 SLC10A2 MDM2 DNM3 KCNN2 PPP1R17 CDH1 LIN7A KIF3B HSF4 CADM4 BASP1 TXLNB EFHC1
PRDX6 AGA MCOLN1 GADD45A ECE1 SMAD4 NPY5R RHOQ KIAA0319 QDPR TOP2B GPRIN1 HSP90B1 DCDC2 SLC8A3 ESPN KLK3 FUT2 HELT CRK TIMP1 HES6 CBLN4 RGS9 YME1L1
KIF4A RTN3 AHR CRYZ TG RAB27A HTN3 KIRREL3 F8 SLC7A11 EFS MYO10 HAND1 CD177 PHYH ATP6V0C LRRTM1 DLGAP1 PLA2G2A CFL1 TSN GABRA5 GRID2IP SCRG1 P4HB
SELENOS IL31 SIAH1 KHSRP CPA6 RHOB DCTN2 ZIC2 BTG2 GLRA1 MDH1 ADGRL2 ARFGEF2 PDE6B CSAD PPP5C CLCA4 AQP1 CRCP GABRA1 ANKRD23 PLCB2 C1QTNF5 RRAS CD200R1
SYT6 RAB2A SERPINE1 POMGNT1 STARD13 NEU3 GABRA6 CADPS PPP2CB BLOC1S6 STIP1 PCNT INSM1 HDAC3 LYNX1 SLC6A15 HES1 NRXN2 PLXNB2 YWHAH KMO CPLX3 CDK13 CDK5R2 PCP4
RAB8B MAPK8IP1 ZDHHC8 PPP3CB PGK1 PSIP1 ELP3 STOML3 KIF13B ATP2A2 LRRC4 MAP1S ITGB1 S100A1 UBE2H TRIM3 CALHM1 HSD3B1 GAS1 ATF5 TEK QPCT CXXC5 LITAF DOCK7
CAMK1 ALG10 PDE2A MAGED1 HPX PTPRS DUSP6 SH3RF1 LHX9 ZNF512B FFAR1 TDP1 LCK ZNF503 RUNX3 ITM2B SMARCA2 ARHGAP18 PPP6C USP14 EPS8 APBA3 GFRA3 DAP CYSLTR2
MYD88 RIN1 BCR FLOT2 INCA1 SIGMAR1 CPB1 DOCK1 TFIP11 CALY PHLPP1 AXL HDAC5 ARHGAP32 PLD2 TSKU MARK3 RGPD3 FRY SCN5A TXNDC9 PRRC2A CABP5 GPR17 AXIN1
ROCK1P1 KCNIP4 KALRN ARHGEF1 PDE4B VEGFB TRIP10 GATA3 PPP2R2B ABHD6 TIAM2 CTRL ARHGEF7 PALM NXPH1 PDE1C GCN1 CKB MMP12 CSNK2A1 CIB1 PLXNA2 DSCAML1 KIF3C NID1
CRY2 NEGR1 AQR BICDL1 SNED1 SDHC IMPA1 MGAT5 HOXD10 SPRR1A CALCB CCNB1 RNASE2 CYSLTR1 NPAS1 DNAAF4 CSF2 PCDH15 LSS CLSTN3 MYF6 AACS SLITRK1 PTPN1 NRG2
TNFSF10 ACE2 BEX2 LIF KCNK6 SYNGR1 AKAP5 SORD LMO4 DRAXIN DUSP1 NOTCH2 FGF4 YY1 TENM1 TAF15 GPR176 POLI CHD4 RABEP1 SHC2 GBE1 CHST15 FGF13 KCNJ6
ANGPT1 MFSD8 CBL GPR6 GNS PIEZO2 UNG SYNGAP1 CLSTN2 TBC1D24 CRADD NTNG2 SSTR4 PCSK7 TUBB ADAR NLGN4X SREBF2 PIK3C3 SLC67A1 PRDX3 GAS6 APBA1 TENM2 CLCA1
DTNB HTR3B CTNND1 M6PR SIM2 CCN2 GPI PKD1L3 NPSR1 WAS CLCA2 BEX1 ATRX STIM2 IRX6 NRDC PTPRR KLHL2 MRTFA NPPB RANBP2 CR1 SEMA3D NEUROG3 VEZF1
TBX1 KIF23 SLC4A4 CXCR3 MAZ IL4 CC2D1B COX4I1 MAPRE3 CREBZF SLC29A1 OPHN1 RBMS1 SPP1 AMIGO1 TNFRSF21 EIF6 XPA RAPGEF3 DOC2B RAB1A RGN PCSK1 PAH MRGPRE
MSTN DRGX CIC CYCS FGF10 YKT6 SOX5 SEMA3B GLO1 PHYHIP NPHS1 HAPLN1 CACNG2 SKOR2 TLX1 MGAT4C MRGPRX2 TUBB2B MBTPS2 NGDN MPST LEO1 ECE2 FOXO3 FOXM1
DHH NPTN SSTR3 KCNB1 HGF BDKRB1 MDGA2 METRN PITX2 GH1 KCNH5 DLD GCLM HMGA2 NETO2 KIFC2 FCN3 CD46 PPARGC1A MYH6 ACOT7 CNGB3 WNT3 WARS1 NOTCH2NLA
GRM3 F9 PON3 A4GALT BACE2 ERI3 PDE1A BARHL2 NXF5 SULT4A1 TUBA1C ADGRB1 LTA DAGLA IDH1 KCTD12 SCARB2 CHRD TRHDE DGKB JAK1 EGFLAM PRDX1 DOCK3 DBX2
SERF1A SERF1B DNMT3A SCN7A SYT5 HTR2A AGO1 NQO1 BCO1 SERPINA4 SERPINF1 RGS14 SPTLC1 TERT CCR1 AVIL SLC25A19 MON1A BSX NR1I2 ZFPM1 TIA1 SLC16A4 NNAT SP4
MTR CUL1 KCNH6 CTSL PRUNE1 NCK2 IL6R TNFSF13B CHPF CD47 AKAP7 PPIA SNORA29 SRGAP2 FEZF1 PMCH SEPTIN3 CABP4 QPRT NPAS3 RPE65 SLC30A1 FGFR4 VCAM1 ANPEP
BIRC2 HEY2 ALDH1A2 DAXX AQP9 MN1 CEBPD SVOP RORB MATN3 SLC24A4 ERC2 RBP3 CACNA1S PTDSS2 PKLR HIP1 WASL SMARCA4 CSK SPRY1 TNFRSF14 NPHP4 HLA-DOB CYBB
TRA2B UBA1 CDR2 COBL STK25 CDC5L HSPD1 CDKN2D BHLHE23 SRSF9 STAP2 AADAT TNNT1 WNT7B CNTLN AFF2 GREM2 LIN7C CREB3 ADAM23 BIRC5 TXN2 DCPS GJC2 FGF22
ADCY9 IL18 ALS2CL MIR183 IGFBP3 SLC16A3 CDH9 RPGRIP1 BICD1 EIF4G1 ADCY10 CYFIP1 SP3 PRLR CYLD PNMA1 KCNE1 NEXMIF DDX19B GRK1 HINT1 RCAN2 LDB3 HRH4 ID1
GPANK1 SPG11 PRMT5 FRMD3 UBE2I EOMES LRP2 S100A6 SYNJ2 COPA CNR2 WFS1 RIMS3 PARP2 EEF1A2 FABP3 ZNRF1 RGS20 MARK1 LGI3 PTAFR MDH2 TIMP3 PLS3 NOTUM
CCDC88A ZBTB18 SPG21 S1PR1 CHKA HIF3A KCNIP3 PDE1B PIDD1 DSC3 PPP3R1 MRO CELSR2 KDM6B AKAP13 THOP1 TTPA PMPCA HNRNPR PRTN3 SLITRK6 KCNH1 NLRP1 CDH11 VAPB
DYNLT1 CTCF MAVS FERD3L RND3 ALDH1A1 PRKDC MCAM CD36 LIX1 LCN2 BAG3 STAR AGL ZNF135 GLE1 IDUA SEZ6 THBS1 H1-1 GABPB1 BCAT2 IMMT UNC5D MAP4K4
ARL13B GADD45B NKX1-1 RAPGEF4 TPPP THEM4 GABARAPL1 THRA CACNA2D2 UCHL1 ADCY6 STMN1 CAPS2 SALL3 STX2 SLC6A7 MAPK7 BMI1 HSD17B10 GMNN SORCS2 SPIRE2 GNGT2 ANP32A FAT4
SH3GL1 FES IGBP1 SLC6A19 GPSM1 BEAN1 RGS19 MAPK11 KDM5C SPOCK1 SURF1 PI4K2A PGC BEST1 PLXNC1 OCM2 GOLPH3 UCHL3 SLC2A8 TECR EFNA1 DAND5 AMIGO3 ARF1 SGSH
HOXA5 KCNN4 CD38 HUWE1 MPDZ NR0B1 ITPR2 TMEM163 PTPRA DLK1 ADAM19 SLC38A2 TRAK1 DERL1 SLC5A8 FDFT1 ASL OCM DHX9 SLC24A3 LPA CLCN3 ACKR5 NME2 SCARB1
DEGS1 SLC33A1 SERPINA2 LYN TP63 PDGFRB GFI1 SYT9 TIMP2 SIL1 NR2E1 WRNIP1 PI4KB MSI1 DLST S1PR2 RBX1 DDN IDH2 YWHAE TKT NXF1 SYNGR3 KIF11 GZMB
GSTP1 SNX14 ZFYVE26 GNAZ EDDM3B SEPTIN9 TXNIP ID3 EYA1 PLA2G10 NTSR2 HBG2 SEMA5B FAIM2 POU3F1 BLVRB TCHH AAK1 POMT1 RAB29 DRP2 SRSF1 FADD GIPC1 RRN3
